Organism: Caenorhabditis elegans
Source: Gene Ontology annotations
Aspect: biological process
Evidence codes: IBA biological aspect of ancestor; IDA direct assay; IEA electronic annotation

Genes annotated directly (7):
- clhm-1 (Calcium homeostasis modulator protein): involved in, IDA PMID:23884934
- egl-19 (Voltage-dependent L-type calcium channel subunit alpha): involved in, IDA PMID:21878625; IEA
- F22B5.10 (Calcium load-activated calcium channel homolog): involved in, IDA PMID:27212239
- ncx-5 (Sodium/calcium exchanger membrane region domain-containing protein): involved in, IBA; IEA
- spe-41 (Transient receptor ion channel domain-containing protein): involved in, IEA; IBA
- trp-1 (Transient receptor ion channel domain-containing protein;Transient-receptor-potential-like protein): involved in, IEA; IBA
- trp-2 (Transient receptor ion channel domain-containing protein): involved in, IEA; IBA

Genes annotated directly: involved in, IEA (19):
mca-1, unc-36, stg-1, unc-2, lov-1, pkd-2, unc-68, orai-1, mca-3, ccb-2, tag-180, trp-4, ccb-1, tmbi-4, Y42H9AR.2, itr-1, xbx-6, tag-120, mca-2

Genes annotated directly: involved in, IBA (4):
ncx-4 pmr-1 sca-1 Y54F10AL.1

Further genes annotated to more specific terms (22):
- acr-2 (Acetylcholine receptor subunit beta-type acr-2)
- acr-3 (Acetylcholine receptor subunit beta-type acr-3)
- egl-8 (1-phosphatidylinositol 4,5-bisphosphate phosphodiesterase;1-phosphatidylinositol 4,5-bisphosphate phosphodiesterase beta egl-8;Phosphoinositide phospholipase C)
- emre-1 (Essential MCU regulator, mitochondrial)
- K11H12.8 (Growth hormone-inducible transmembrane protein;Ilv operon leader peptide;uncharacterized protein)
- letm-1 (Mitochondrial proton/calcium exchanger protein)
- mcu-1 (Calcium uniporter protein, mitochondrial)
- micu-1 (Calcium uptake protein 1 homolog, mitochondrial)
- micu-3 (EF-hand domain-containing protein)
- ncx-2 (Calx-beta domain-containing protein;Sodium/calcium exchanger membrane region domain-containing protein)
- ncx-3 (Calx-beta domain-containing protein)
- ncx-9 (Mitochondrial sodium/calcium exchanger protein)
- ocr-1 (ANK_REP_REGION domain-containing protein;Ion transport domain-containing protein)
- ocr-2 (Ion transport domain-containing protein)
- ocr-3 (Ion transport domain-containing protein)
- ocr-4 (Ion transport domain-containing protein)
- plc-1 (1-phosphatidylinositol 4,5-bisphosphate phosphodiesterase epsilon-1;Phosphoinositide phospholipase C)
- plc-2 (Phosphoinositide phospholipase C)
- plc-3 (1-phosphatidylinositol 4,5-bisphosphate phosphodiesterase gamma plc-3)
- pll-1 (Phosphoinositide phospholipase C)
- unc-38 (Acetylcholine receptor subunit alpha-type unc-38)
- unc-63 (Acetylcholine receptor subunit alpha-type unc-63)

GO term: calcium ion transmembrane transport
A process in which a calcium ion is transported from one side of a membrane to the other by means of some agent such as a transporter or pore.
Identifier: GO:0070588
Synonyms: calcium ion membrane transport; transmembrane calcium transport
Parent terms: is a calcium ion transport; is a monoatomic cation transmembrane transport
Child terms with annotated genes: mitochondrial calcium ion transmembrane transport (7); calcium ion transmembrane import into cytosol (19); calcium ion export across plasma membrane (2)
